# negative regulation of norepinephrine uptake (GO:0051622)

Organism: Homo sapiens
Source: miEAA, GO Annotations indirect mature

microRNAs (4):
- hsa-miR-7-5p
- hsa-miR-153-3p
- hsa-miR-34c-5p
- hsa-miR-34b-3p
